# GOCC_G_PROTEIN_COUPLED_RECEPTOR_COMPLEX

Organism: Homo sapiens
Source: MSigDB 2026.2.Hs, GO cellular component

G protein-coupled receptor complex

Members (20):
- ACKR1 (atypical chemokine receptor 1 (Duffy blood group))
- CALCR (calcitonin receptor)
- CALCRL (calcitonin receptor like receptor)
- CMKLR1 (chemerin chemokine-like receptor 1)
- CMKLR2 (chemerin chemokine-like receptor 2)
- CXCL8 (C-X-C motif chemokine ligand 8)
- CXCR1 (C-X-C motif chemokine receptor 1)
- CXCR2 (C-X-C motif chemokine receptor 2)
- DRD1 (dopamine receptor D1)
- DRD2 (dopamine receptor D2)
- GABBR1 (gamma-aminobutyric acid type B receptor subunit 1)
- GABBR2 (gamma-aminobutyric acid type B receptor subunit 2)
- GPR156 (G protein-coupled receptor 156)
- GRM1 (glutamate metabotropic receptor 1)
- RAMP1 (receptor activity modifying protein 1)
- RAMP2 (receptor activity modifying protein 2)
- RAMP3 (receptor activity modifying protein 3)
- RARRES2 (retinoic acid receptor responder 2)
- TAS1R2 (taste 1 receptor member 2)
- TAS1R3 (taste 1 receptor member 3)

Exact source: GO:0097648
